# Hsd17b3

Organism: Mus musculus
Source: miEAA, miRTarBase mature

microRNAs (2):
mmu-miR-329-3p, mmu-miR-362-3p
